# A2780

Organism: Homo sapiens
Source: Harmonizome dataset COSMIC Cell Line Gene CNV Profiles
Set type: cell line
Association: gene-cell line associations by copy number variation of gene across cell lines
Measurement: copy number variation by microarray

Human ovarian carcinoma cell line. (BRENDA Tissue and Enzyme Source Ontology, BTO_0002549)

Low copy number (1):
UGT2B28
